# cerebellar mossy fiber

Organism: Macaca mulatta
Source: Gene Ontology annotations
Aspect: cellular component
Evidence codes: IEA electronic annotation

An axon arising from cerebellar projecting cells in the cochlea, vestibular nuclei, spinal cord, reticular formation, cerebellar nuclei and basilar pontine nuclei. Mossy fibers enter through all three cerebellar peduncles and send collaterals to the deep cerebellar nuclei, then branch in the white matter and terminate in the granule cell layer. Through this branching, a given mossy fiber can innervate several folia. Mossy fibers synapse on granule cells. The synaptic contacts are made at enlargements along the length of the mossy fiber called mossy fiber rosettes. The enlargements of the rosettes give the axons a mossy-looking appearance in Golgi stained preparations.

Genes annotated directly: located in, IEA (5):
DAB2IP, DLG4, LRRC4B, NFIB, SLC17A7

Identifier: GO:0044300
Synonyms: cerebellar mossy fibre
Parent terms: is a axon
